microRNA set: Bone Marrow Cells
Species: Homo sapiens
Database: miEAA, miRWalk Organs mature

microRNAs (2):
- hsa-miR-126-3p
- hsa-miR-145-5p
